# Colorectal Carcinoma

Organism: Homo sapiens
Source: miEAA, HMDD precursor

microRNAs (301):
hsa-mir-630, hsa-mir-211, hsa-mir-143, hsa-mir-205, hsa-mir-1260b, hsa-mir-19b-1, hsa-mir-30a, hsa-mir-760, hsa-mir-23b, hsa-mir-3182, hsa-mir-92a-1, hsa-mir-320c-2, hsa-mir-194-2, hsa-mir-622, hsa-mir-892a, hsa-mir-216b, hsa-mir-374b, hsa-mir-150, hsa-mir-1275, hsa-mir-196a-1, hsa-mir-135a-1, hsa-mir-206, hsa-mir-431, hsa-mir-345, hsa-mir-452,
hsa-mir-597, hsa-mir-224, hsa-mir-21, hsa-mir-187, hsa-mir-199b, hsa-mir-15b, hsa-mir-4775, hsa-mir-506, hsa-mir-15a, hsa-mir-9-3, hsa-mir-324, hsa-mir-16-1, hsa-mir-28, hsa-mir-26b, hsa-mir-1288, hsa-mir-499a, hsa-mir-302c, hsa-mir-192, hsa-mir-96, hsa-mir-100, hsa-mir-193b, hsa-mir-186, hsa-mir-146b, hsa-mir-31, hsa-mir-92b,
hsa-mir-1246, hsa-mir-124-1, hsa-mir-6852, hsa-mir-548c, hsa-mir-454, hsa-mir-218-1, hsa-mir-216a, hsa-mir-302a, hsa-mir-361, hsa-mir-133a-1, hsa-mir-646, hsa-mir-219a-1, hsa-mir-152, hsa-mir-133b, hsa-mir-196a-2, hsa-mir-1258, hsa-mir-423, hsa-mir-1179, hsa-mir-297, hsa-mir-638, hsa-mir-134, hsa-mir-210, hsa-mir-708, hsa-mir-149, hsa-mir-9-2,
hsa-mir-514b, hsa-mir-542, hsa-mir-520g, hsa-mir-218-2, hsa-mir-1273c, hsa-mir-4282, hsa-mir-375, hsa-mir-147b, hsa-mir-340, hsa-mir-320e, hsa-mir-222, hsa-mir-144, hsa-mir-489, hsa-mir-3142, hsa-mir-328, hsa-mir-335, hsa-mir-139, hsa-mir-874, hsa-mir-367, hsa-mir-22, hsa-mir-1-1, hsa-mir-590, hsa-mir-502, hsa-mir-30d, hsa-mir-484,
hsa-mir-2110, hsa-mir-365a, hsa-mir-129-2, hsa-mir-519d, hsa-mir-485, hsa-let-7b, hsa-mir-132, hsa-mir-33a, hsa-mir-567, hsa-mir-337, hsa-mir-25, hsa-mir-326, hsa-mir-369, hsa-mir-7-3, hsa-mir-27b, hsa-mir-652, hsa-mir-185, hsa-mir-20b, hsa-mir-93, hsa-mir-483, hsa-mir-544a, hsa-mir-30b, hsa-mir-501, hsa-mir-141, hsa-mir-491,
hsa-mir-650, hsa-mir-190a, hsa-mir-154, hsa-mir-125b-1, hsa-mir-888, hsa-mir-6869, hsa-mir-181b-2, hsa-mir-503, hsa-mir-382, hsa-mir-877, hsa-mir-125b-2, hsa-mir-32, hsa-mir-1271, hsa-mir-429, hsa-mir-92a-2, hsa-mir-372, hsa-mir-603, hsa-mir-103b-1, hsa-mir-135a-2, hsa-mir-148a, hsa-mir-9-1, hsa-mir-135b, hsa-let-7g, hsa-mir-137, hsa-mir-29a,
hsa-mir-214, hsa-mir-17, hsa-mir-18a, hsa-mir-365b, hsa-mir-519c, hsa-mir-532, hsa-mir-223, hsa-mir-587, hsa-mir-410, hsa-mir-125a, hsa-mir-1914, hsa-mir-208a, hsa-mir-592, hsa-mir-1307, hsa-mir-1287, hsa-mir-1269a, hsa-mir-424, hsa-mir-371a, hsa-mir-199a-1, hsa-mir-29c, hsa-mir-301a, hsa-mir-409, hsa-mir-498, hsa-mir-1303, hsa-mir-490,
hsa-let-7e, hsa-mir-3666, hsa-mir-183, hsa-mir-34b, hsa-mir-608, hsa-mir-191, hsa-mir-7702, hsa-mir-466, hsa-mir-4286, hsa-mir-19b-2, hsa-mir-582, hsa-mir-194-1, hsa-mir-425, hsa-mir-19a, hsa-mir-34a, hsa-mir-509-1, hsa-mir-551a, hsa-mir-126, hsa-mir-422a, hsa-mir-130a, hsa-mir-331, hsa-mir-939, hsa-mir-520a, hsa-mir-20a, hsa-mir-142,
hsa-mir-217, hsa-mir-497, hsa-let-7a-5p, hsa-mir-99a, hsa-mir-181a-2, hsa-mir-7-1, hsa-mir-1915, hsa-mir-5582, hsa-mir-221, hsa-mir-195, hsa-mir-202, hsa-mir-124-2, hsa-mir-146a, hsa-mir-4301, hsa-mir-198, hsa-mir-193a, hsa-mir-451a, hsa-mir-182, hsa-let-7i, hsa-mir-10b, hsa-mir-95, hsa-mir-330, hsa-mir-27a, hsa-mir-612, hsa-mir-885,
hsa-mir-552, hsa-mir-140, hsa-mir-1295b, hsa-mir-455, hsa-mir-124-3, hsa-mir-103a-1, hsa-mir-383, hsa-mir-200a, hsa-mir-18b, hsa-mir-129-1, hsa-mir-99b, hsa-mir-376a-1, hsa-mir-449b, hsa-mir-204, hsa-mir-339, hsa-mir-155, hsa-mir-1296, hsa-mir-492, hsa-mir-362, hsa-mir-122, hsa-mir-199a-2, hsa-mir-200c, hsa-mir-106b, hsa-mir-576, hsa-mir-203a,
hsa-mir-33b, hsa-mir-130b, hsa-mir-342, hsa-mir-487b, hsa-mir-196b, hsa-mir-181b-1, hsa-mir-628, hsa-mir-625, hsa-mir-1290, hsa-mir-601, hsa-let-7a-1, hsa-mir-584, hsa-mir-370, hsa-mir-4478, hsa-mir-1292, hsa-mir-34c, hsa-mir-373, hsa-mir-197, hsa-mir-26a-1, hsa-mir-574, hsa-mir-7-2, hsa-mir-145, hsa-mir-505, hsa-mir-133a-2, hsa-mir-378a,
hsa-mir-600, hsa-mir-338, hsa-mir-16-2, hsa-mir-1297, hsa-mir-522, hsa-mir-1-2, hsa-mir-103a-2, hsa-mir-26a-2, hsa-mir-363, hsa-mir-1229, hsa-mir-127, hsa-let-7a-2, hsa-mir-486-1, hsa-mir-148b, hsa-mir-3622a, hsa-let-7a-3, hsa-mir-1910, hsa-mir-106a, hsa-mir-200b, hsa-mir-103b-2, hsa-mir-320a, hsa-mir-107, hsa-mir-23a, hsa-let-7c, hsa-mir-215,
hsa-mir-320c-1
